Transcription factor: PLSCR1 (phospholipid scramblase 1)
Species: Homo sapiens
Database: ChEA3 tissue library, liver
Content: genes co-expressed with the factor in samples of this tissue

Co-expressed genes (300):
NCOA7, IFIT5, IFIH1, RBM7, DDX60, RIGI, RTP4, IFI44, SP110, CASP4, SAMD9, MX1, EDNRB, OAS2, HGF, DTX3L, IFI44L, IFIT1, NAMPT, GBP1, SP100, NMI, HERC6, PARP9, OAS3,
AZI2, IFIT3, DDX60L, TRIM22, CMPK2, RSAD2, CLEC7A, TRIM5, OAS1, TRIM69, TLR3, AKAP7, PLSCR4, SLC16A7, MYD88, IFI6, CD86, FGL2, CD80, CCDC71L, EIF4E3, MBNL2, UBE2L6, PHF11, HERC5,
STAT1, SAMD9L, XAF1, RLIG1, SGMS2, FAM3C, ZNF800, TBC1D15, LPAR6, RNF13, EPSTI1, PRKAA1, VNN1, SGPP1, CPNE8, CNIH1, TANK, USP18, PIWIL4, TRIM21, KDSR, PNPLA8, CAMK4, CDC37L1, DENND1B,
IL1RN, PITPNB, TRMT11, NDFIP2, NNMT, GK, CMTM6, GAREM1, YPEL2, GIMAP8, UBE2B, RAB21, TIFA, THAP5, VNN3P, SERPINA10, IFIT2, FCHO2, UFM1, PIK3CA, ZNFX1, COQ10B, CCR1, CREM, ISG15,
AGTR1, SERPINB8, GBP3, C4orf33, SDC4, GCA, NHLRC3, MIER1, ZBTB21, SNX10, UGCG, RAB5A, PARP14, EIF2AK2, NCK1, CXCL10, CD274, TCIM, CTBS, UFL1, GOLPH3, IL33, NEPNP, C5orf15, ABHD13,
PLAAT4, EPS8, SLC30A1, TMEM154, PSMA3, VPS36, YAF2, FBXL3, CP, ZNF684, CD300C, NXT2, PSMB8, C1D, PDE1B, LYSMD3, BLNK, RP4-641G12.3, UBE2D1, ENPEP, LACC1, COL4A4, CHIC1, MARCHF1, RAB39A,
CMTR2, SOCS6, STRN3, TRIM34, SELENOF, RBM43, SDHD, GALNT4, CIPC, CMPK1, MLKL, PLS1, AVPR1A, IFNAR1, BATF2, HDIP1, C9orf72, GTF2B, UNC5CL, CHMP2B, LYSMD2, C9, LRRC40, DHODH, UBE2W,
PLN, ARL13B, MBD4, RAB27A, CCDC50, PPM1K, RBMXL1, LRG1, CR2, ZNF654, FGG, CTSS, HOOK1, OASL, KCNK1, LPGAT1, APOL6, KCNJ15, ARHGAP12, PIK3AP1, MPC1, DNAJB9, SNX4, CASP7, MX2,
SDE2, GNA14, IL18BP, PLEKHA3, C2CD4A, SMIM15, IKZF5, RERG, P2RY13, IRF9, ELK4, HNRNPH2, DUSP6, CCL2, NRBF2, ETFRF1, ZNF366, TMED7, ZNF302, RNF180, MMAA, ALPK1, ETNK1, NUDT12, MS4A6A,
KLF11, MBIP, PIBF1, FNDC3A, NR3C1, OXR1, NDUFA5, ARMC10, CCNT2, PPA1, RNF138, DAAM1, SPATA6L, CLDN10, SGK1, BCO2, PROX1, SCTR, ADPRH, TMBIM4, STYX, LCMT2, ETS2, RIOX2, SCYL3,
MDFIC, GBP4, CD300E, BHLHE22, LAMC2, CHURC1, RANBP6, SMIM30, CXCL12, XRN1, RP11-545J16.1, CCL8, IFI35, ETV7, ZC2HC1C, TTC21A, RPRD1B, LMBRD1, ALKAL1, GPR183, UBE2N, CDC73, KRR1, BTC, KLF10,
FOXO1, FPGT, ARFIP1, XXBAC-BPG541D20.6, LAMP3, RNF19A, SOCS2, DNALI1, LRRFIP1, CD302, RNFT1, SYPL1, DNAJC27, SLC71A1, FCGR1BP, PLPP3, SKIL, CPED1, WDR36, XXBAC-BCX360G3.2, XXBAC-BPG554J19.2, SLC25A46, CLDN1, TRIB1, IGF1
